Set: Glucocorticoid Deficiency
Species: Homo sapiens
Database: Harmonizome dataset DisGeNET Gene-Disease Associations
Description: disease cluster belonging to disease group metabolic (Genetic Association Database)
Link: https://www.disgenet.org/browser/0/1/0/C1955741
Set type: disease
Association: gene-disease associations curated from genetic association studies
Measurement: genetic association by data aggregation from genome-wide association and other genetic association studies

Genes (8):
CYP2B6, FKBP5, G6PC1, MC2R, POMC, SULT2A1, TSHR, TXNRD2
